Relations of Homo sapiens CD5 in MSigDB transcription factor motif sets, through Pathway Commons

CD5 has its expression controlled by ETS2; ETV4; MAF; MYB; SPI1.